# Enlarged kidney

Organism: Homo sapiens
Source: Enrichr library DisGeNET
Set type: genes associated with a disease
Resource: https://www.disgenet.org

Genes (22):
ANKS6 BMPER CDKN1C CPT2 FAH FANCB G6PC1 GPC3 GPC4 H19 H19-ICR IGF2 INVS KCNQ1 KCNQ1OT1 NEK8 NPHP3 NSD1 PKHD1 SAA1 SLC37A4 ZIC3
